# negative regulation of triglyceride biosynthetic process

Organism: Canis lupus familiaris
Source: Gene Ontology annotations
Aspect: biological process
Evidence codes: IEA electronic annotation

Any process that decreases the rate, frequency, or extent of triglyceride biosynthesis. Triglyceride biosynthesis is the collection of chemical reactions and pathways resulting in the formation of triglyceride, any triester of glycerol.

Genes annotated directly (2):
- SIK1 (salt inducible kinase 1): involved in, IEA
- TMX1 (thioredoxin related transmembrane protein 1): involved in, IEA

Identifier: GO:0010868
Synonyms: negative regulation of triacylglycerol biosynthetic process
Parent terms: is a regulation of triglyceride biosynthetic process; is a negative regulation of lipid biosynthetic process; is a negative regulation of triglyceride metabolic process
Regulates: negatively regulates triglyceride biosynthetic process
